DIG1 (Dig1p)
Saccharomyces cerevisiae, TFLink, small- and large-scale evidence

Targets (4):
DIG1, FLO11, STE12, IME1
